Set: MP_PREMATURE_CHONDROCYTE_DIFFERENTIATION
Species: Mus musculus
Database: MSigDB 2026.2.Mm, Mammalian Phenotype Ontology
Description: early occurance of the process in which a chondroblast acquires specialized structural and/or functional features of a chondrocyte
Exact source: MP:0014107

Members (5):
- Asap1 (ArfGAP with SH3 domain, ankyrin repeat and PH domain1)
- Egfr (epidermal growth factor receptor)
- Evc (EvC ciliary complex subunit 1)
- Pbx1 (pre B cell leukemia homeobox 1)
- Pth1r (parathyroid hormone 1 receptor)
